Gene set: upf2
Species: Homo sapiens
Database: Harmonizome dataset GeneRIF Biological Term Annotations
Description: UPF2 regulator of nonsense transcripts homolog (yeast). This gene encodes a protein that is part of a post-splicing multiprotein complex involved in both mRNA nuclear export and mRNA surveillance. mRNA surveillance detects exported mRNAs with truncated open reading frames and initiates nonsense-mediated mRNA decay (NMD). When translation ends upstream from the last exon-exon junction, this triggers NMD to degrade mRNAs containing premature stop codons. This protein is located in the perinuclear area. It interacts with translation release factors and the proteins that are functional homologs of yeast Upf1p and Upf3p. Two splice variants have been found for this gene; both variants encode the same protein. [provided by RefSeq, Jul 2008] (NCBI Entrez Gene Database, 26019)
Set type: biological term
Association: gene-biological term associations from literature-supported statements describing functions of genes
Measurement: association by literature curation

Genes (7):
- UPF3A (UPF3A regulator of nonsense mediated mRNA decay)
- UPF1 (UPF1 RNA helicase and ATPase)
- UPF2 (UPF2 regulator of nonsense mediated mRNA decay)
- PAX3 (paired box 3)
- SMG1 (SMG1 nonsense mediated mRNA decay associated PI3K related kinase)
- UPF3B (UPF3B regulator of nonsense mediated mRNA decay)
- NCBP1 (nuclear cap binding protein subunit 1)
